Organism: Mus musculus
Source: Enrichr library TargetScan microRNA 2017
Set type: predicted targets of a microRNA
Resource: http://www.targetscan.org/

Genes (1607):
1700024G13Rik, 6430548M08Rik, Aak1, Aar2, Aasdhppt, Abat, Abcb8, Abhd13, Abhd2, Abhd5, Abi2, Abr, Abtb2, Acaca, Acadsb, Acbd3, Acsl1, Actc1, Actr8, Acvr1c, Acvr2b, Adam9, Adamts15, Adamts2, Adamtsl3,
Adap2, Adat2, Add2, Adgra1, Adgrg2, Adgrg6, Adipor2, Adrb1, Adrb3, Afap1, Afdn, Aff1, Aff2, Aff4, Afg1l, Afg2a, Agbl2, Ago4, Agps, Ahcy, Ahcyl2, Aif1l, Ak1, Ak2, Akap13,
Akap6, Akirin1, Aktip, Alcam, Aldh3a2, Aldh5a1, Alg10, Alkbh5, Alpk3, Ammecr1l, Ampd3, ANGPTL5, Ank, Ankib1, Ankrd27, Ankrd28, Ankrd46, Ankrd50, Ankrd52, Anks4b, Ano6, Anp32a, Anp32b, Antxr1, Anxa7,
Anxa8, ANXA8L1, Ap1g1, Ap2b1, Ap4e1, Apba1, Apex2, Apold1, Aqp2, Aqp5, Arf6, Arfgap2, Arhgap32, Arhgap35, Arhgap36, Arhgef7, Arhgef9, Arid3b, Arih1, Arl15, Arl4a, Arl6ip5, Arnt, Arnt2, Arrb1,
Arrdc4, Asap2, Asb1, Asb6, Ascc3, Ash1l, Asph, Asphd2, Aspn, Atg12, Atg16l2, Atp10d, Atp11b, Atp11c, Atp13a3, Atp1a2, Atp2b4, Atp5mg, Atp7a, Atp7b, Atrn, Atrnl1, Atxn1, Atxn10, Atxn1l,
Atxn3, Atxn7, Atxn7l1, Atxn7l3, Atxn7l3b, B4galt1, B4galt5, Bach1, Baiap3, Barx2, Bbip1, Bbx, Bcap29, Bcat1, Bcdin3d, Bcl10, Bcl11a, Bcl2, Bcl6b, Bcl9l, Bend2, Bend3, Bend4, Bhlhe40, Bicd2,
Bloc1s2, Bmi1, Bmp3, Bmp7, Bpnt2, Brd1, Brd4, Brf1, Brwd3, Btrc, C10ORF55, C10ORF88, C12ORF76, C16ORF52, C16ORF58, C16ORF72, C1ORF115, C1ORF116, C1qtnf1, C1qtnf3, C20ORF194, C20ORF202, C22ORF46, C3ORF38, C3ORF58,
C3ORF70, C5ORF15, C5ORF24, C5ORF51, C5ORF63, C6ORF106, C6ORF222, C6ORF89, C7ORF31, C8a, C8ORF48, C8ORF58, Cabp4, Cacna1c, Cacna1e, Cacnb4, Cacng2, Cadm3, Calm1, Calml4, Calu, Camkk2, Camkv, Capn7, Caprin1,
Card10, Casq1, Castor2, Cbr4, Ccar2, Ccdc110, Ccdc117, Ccdc43, Ccdc6, Ccdc88c, Ccn1, Ccn4, Ccna1, Ccnd1, Ccnd2, CCNI2, Ccnt2, Ccp110, Ccpg1, Ccser2, Cd40lg, Cd59a, Cdc14a, Cdc23, Cdc25a,
Cdc25b, Cdc42, Cdc42bpa, Cdc50a, Cdc73, Cdh1, Cdh6, Cdh8, Cdhr1, Cdk14, Cdk2ap1, Cdk6, Cdk9, Cdkn1a, Celf1, Celsr3, Cenpf, Cenpq, Cep350, Cep57, Cep85, Cerk, Cert1, Cfap161, Cfap69,
Cfap73, Cggbp1, Chd6, Cherp, Chic1, Chmp1a, Chmp2b, Chmp5, Chmp7, Chrna4, Chrna5, Chst10, Chst11, Ciapin1, Clasp2, Clec5a, Clec7a, Clic4, Clint1, Clip4, Cln8, Clrn1, Clstn2, Cmtm6, Cnga3,
Cnnm4, Cnot7, Cnr1, Cntn1, Cntn4, Cntnap2, Cog3, Cog5, Col11a1, Col8a2, Colgalt2, COMMD3-BMI1, Cops2, Coq2, Cox15, Cpap, Cpeb2, Cpeb3, Cpne3, Cpsf6, Cpt1b, Cptp, Cpxm2, Creb1, Creb3,
Creb3l2, Crispld1, Crls1, Crot, Crygs, Csnk1d, Csnk1g1, Cspg4, Csrnp3, Ctdspl, Ctnnd1, Cttn, Cux1, Cxcl1, Cxcl12, Cxcl14, Cyb561d1, Cybb, Cyfip2, Cyld, Cyp1a1, Cyp20a1, Cysltr2, Cyth3, Cyth4,
Dab2ip, Dapk2, Dbf4, Dcaf12l1, Dcaf15, Dcaf5, DCANP1, Dcdc2a, Dclre1b, Dcp2, Dcun1d3, Ddah1, Ddah2, Ddhd1, Ddit4, DDTL, Ddx17, Ddx42, Dennd1b, Dennd5b, Derl1, Desi2, Deup1, Dgkd, Dgkh,
Dhx57, Dio2, Diras2, Dlg3, Dlg5, Dlgap2, Dlst, Dlx3, Dmgdh, Dmrt1, Dmtf1, Dmxl2, Dnajb12, Dnajc18, DNAJC25-GNG10, Dnajc9, Dnal1, Dner, Dock5, Dok6, Dpp6, Dpy19l1, Dpysl2, Drp2, Dpysl3, Dpysl5,
Dqx1, Dram2, Dstyk, Dtd1, Dtx4, Dync2li1, Dynll2, Dynlt3, E2f1, E2f3, Eaf1, Ece2, Edc3, Ednra, Eef2k, Eeig2, Efr3b, Egflam, Egln1, Egr3, Ehd4, Ehf, Eif2a, Eif2b3, Eif2b5,
Eif2s2, Eif4e3, Eif4ebp2, Eif5, Elavl4, Elk4, Elmo1, Emid1, Enah, Enho, Enkur, Eno4, Ensa, Entrep3, Eny2, Epas1, Epb41l3, Epb41l5, Epha10, Epm2aip1, Epyc, Erbb3, Erbb4, Erbin, Erc1,
Ereg, Ergic1, Erlin1, Ero1a, Erp44, Esm1, Espnl, Esrrg, Esyt1, Esyt3, Ets1, Exoc6, Exoc8, Extl2, F11, Fam110a, Fam131b, Fam161b, Fam170b, Fam174b, Fam177a, FAM180B, Fam199x, Fam20c, Fam216b,
Fam219b, Fam43b, Fam53b, Fam91a1, Fanca, Fancb, Fanci, Faxc, Fbln7, Fbn1, Fbxl18, Fbxl20, Fbxl5, Fbxo10, Fbxo3, Fbxo32, Fbxo40, Fbxo45, Fcgr2b, Fem1c, Fgb, Fgd6, Fgf14, Fgf2, Fgfr1op2,
Fignl2, Fkbp1a, Fkbp5, Fktn, Flcn, Flnb, Flvcr2, Fmnl3, Fmr1, Fn1, Fnbp1l, Fndc3a, Fosl2, Foxa1, Foxj3, Foxn3, Foxo1, Foxo3, Frem1, Frs2, Fut4, Fxn, Rufy3, Fyttd1, Fzd3,
Fzd5, Fzd8, G6pdx, Gab2, GAB4, Gabpa, Gabrb2, Gabrb3, Gabrg1, GAGE1, Galnt10, Galnt4, Galnt7, Gas2, Gask1b, Gata3, Gatad2b, Gcc1, Gcm2, Gcnt1, Gen1, Gfi1, Gfod1, Gfra1, Gga2,
Ggact, Gins3, Gipc3, Gk5, Gli3, Glis3, Glul, Gmfb, Gna12, Gnai3, Gnb1, Gng10, Golga2, Golga3, Golga7, Golt1b, Gon7, Gpat4, Gpatch8, Gpc4, Gpc6, Gpn1, Gpr12, Gpr153, Gpr161,
Gpr3, Gpr88, Grhl2, Gria1, Grid1, Grin2a, Grip2, Grk6, Gsg1l, Gsk3b, Gspt1, Gucy1a1, Gxylt1, Gys1, H13, H6pd, Hapln1, Hcar1, Hcfc2, Hcn1, Hdac5, Hdx, Heatr1, Hectd2, Helz,
Hepacam, Hexb, Hey2, Hibadh, Hif1an, Hif3a, Hint3, Hipk1, Hira, Hk2, Hkdc1, Hlcs, Hmg20a, Hmgb3, Hmgxb4, Hnrnpa0, Hnrnpul2, Hook3, Hoxa13, Hoxb3, Hoxc11, Hps3, Hps5, Hrnr, Hs2st1,
Hsf2bp, Hspa12b, Htr1d, Htr2c, Htr3a, Hyal2, Hyal4, Hyls1, Ibtk, Icos, Ids, Ier3ip1, Ifit2, Ifitm10, Igf1, Igf2, Igf2bp1, Igfbp3, Igfbp5, Ikzf2, Ikzf4, Il17rd, Il18bp, Il18r1, Il6st,
Immp2l, Impact, Impg2, Ing1, Insm2, Ints2, Ipmk, Ipo5, Ipo7, Ipo9, Iqcj, Iqsec1, Iqub, Irak3, Irf2bp2, Irgq, Irs1, Ist1, Itga4, Itga9, Itgam, Itgb5, Itih4, Itih5, Itprip,
Itpripl2, Jade1, Jak2, Jakmip3, Jazf1, Jcad, Kank2, Kank3, Katnal1, Kbtbd4, Kcna6, Kcnab2, Kcnh7, Kcnh8, Kcnj1, Kcnj2, Kcnk10, Kcnk5, Kctd10, Kctd12, Kctd15, Kctd20, Kdm4a, Kdm5a, Kdsr,
Khdc4, Khdrbs3, KIAA0408, KIAA0825, KIAA0930, KIAA1147, KIAA1755, Kif1b, Kif1c, Kif21b, Kif2c, Kif3c, Kin, Klf12, Klf17, Klf3, Klf8, Klhdc7a, Klhl11, Klhl14, Klhl15, Klhl17, Klhl21, Klhl23, Klhl24,
Klhl3, Klkb1, Kpna1, Kpna4, Kpna6, Krt222, Ksr1, Ky, Lamp2, Laptm4b, Larp1b, Larp4, Larp4b, Lcorl, Ldlrad4, Lgsn, Lhfpl3, Lifr, Limd2, Lin7c, Lix1, Lmod3, Lmx1a, Lnpep, Lox,
Loxl4, Lpcat2, Lpin1, Lpin2, Lpp, Lrat, Lratd2, Lrp6, Lrrc15, Lrrc19, Lrrc70, Lrrtm4, Lsm11, Ltbp1, Ltn1, Luc7l2, Lysmd4, Lztr1, Mab21l3, Macrod2, Maf, Mafb, Magi3, Maoa, Map10,
Map1b, Map1lc3a, Map2, Map3k11, Map3k13, Map3k2, Map4, Map4k4, Map6, Mapda, Mapk1, Mapk14, Mapk1ip1l, Mapk4, Mapkap1, Mapre1, Marchf6, Marcksl1, Mast4, Matcap1, Matn1, Matn2, Mbd1, Mbd4, Mbl2,
Mblac1, Mcc, Mcl1, Mdfic, Mdga1, Mecp2, Med13, Med19, Med20, Megf10, Megf11, Meox1, Metap1, Metap2, Mettl27, Mfap1a, MFSD4B, Mical3, Micos10, Mief1, Mier3, Mip, Mipol1, Mki67, Mkln1,
Mknk2, Mllt3, Mmaa, Mmd2, Mmp16, Mmp25, Mmp8, Mnt, Mgat2, Morn1, Mospd1, Mospd2, Mpeg1, Mpi, Mpl, Mpped2, Mpz, Mr1, Mrm1, Mrtfb, Msantd4, Msmo1, Mstn, Mta1, Mtch2,
Mtcl3, Mtdh, Mtmr10, Mtmr6, Mtmr9, Mto1, Mturn, Mtus2, Mybl1, Mycbp, Mylk4, Myo1f, Myo5a, Myo6, Myo9a, Myocd, Mypn, Mysm1, N4bp1, N4bp2, Nab1, Nacc2, Nadk2, Nalcn, Nap1l1,
Nap1l4, Nat1, Nav1, Ncoa3, Ncoa4, Ndc1, Ndfip2, Ndnf, Ndor1, Ndufaf4, Nebl, Necab1, Nedd1, Nedd4l, Nek2, Nell2, Neurl1b, Neurod2, Neurog1, Nexmif, Nf1, Nfam1, Nfat5, Nfatc1, Nfatc2ip,
Nfatc3, Nfia, Nfib, Nfix, Nfxl1, Nfya, Nhlh2, Nipal4, Nipsnap1, Nkpd1, Nme9, Nmt2, Nol9, Nolc1, Nono, Nova1, Npepl1, Npnt, Npy2r, Nr1d2, Nr1i2, Nr3c1, Nrep, Nrk, Nsd2,
Nsg2, Nsmaf, Nsmce3, Nsmf, Nsun2, Nt5c2, Nt5dc1, Ntn1, Nudt16, Nufip2, Nup54, Nxph2, Obi1, Oga, Ola1, Olfm1, Olfm4, Olig1, Olig3, Opalin, Opcml, Ophn1, Oprl1, Oprm1, Or10q1,
Or52k2, Ormdl1, Osbpl6, Osbpl9, Otor, Otud6a, Otulin, Oxsr1, P2ry10, P3h2, Pabpc4l, Pacsin1, Pacsin2, Padi1, Padi3, Pah, Paip2, Pak5, Pakap, Pappa, Paqr5, Paqr7, Parg, Parp8, Pars2,
Pcdh11x, Pcdh12, Pcdh17, Pcdh19, Pcdh20, Pcdh7, Pcdhb9, Pcgf3, Pck2, Pcolce2, Pdcd1lg2, Pde10a, Pde3b, Pde5a, Pdha1, Pdk1, Pdpk1, Pdpr, Pds5b, Pdzd2, Peg10, Pex19, Pex26, Pex5, Pfas,
Pfkfb2, Pgbd5, Pgm2l1, Pgp, Pgr, Phactr4, Phc1, Phc3, Phf19, Phf6, Phlda1, Phospho1, Phtf2, PIH1D3, Pikfyve, Pin4, Pip5k1a, Pirt, Pitpnm3, Pitx2, Pkhd1, Pkn2, Pla2g4a, Pla2g4e, Plaat5,
Plagl2, Plcb4, Plcd1, Plcxd3, Plek2, Plekha6, Plekha8, Plekhb2, Plekhf1, Plekhg5, Plekhm2, Plekhm3, Plod2, Plxdc1, Plxna4, Plxnc1, Pmepa1, Pnpla5, Pnpo, POC1B-GALNT4, Pogk, Pole3, Polr2g, Polr3g, Pomc,
Pop4, Pou2f1, Pou3f2, Ppa1, Ppargc1a, Ppargc1b, Ppat, Ppef1, Ppif, Ppm1a, Ppm1e, Ppp1r11, Ppp1r12a, Ppp1r14c, Ppp1r1a, Ppp1r26, Ppp1r27, Ppp1r3d, Ppp1r8, Ppp1r9a, Ppp2r1b, Ppp3ca, Prdm4, Preb, Prickle1,
Prickle2, Prkaa2, Prkar1a, Prkca, Prlhr, Prmt8, Prnd, Prpf40a, Prr11, Prr27, Prrx1, Prune1, Psd3, Pskh1, Psma6, Psmd5, Psme3, Ptafr, Ptch1, Pten, Ptgdr, Ptger3, Ptgfr, Ptgfrn, Ptk2,
Ptma, Ptp4a1, Ptpn11, Ptpra, Ptprb, Ptpre, Ptprf, Ptprj, Ptprn2, Pttg1ip, Pura, Purb, Pwwp2b, Pxk, Qki, Qrsl1, Rab11a, Rab11fip2, Rab22a, Rab27b, Rab2a, Rab34, Rab36, Rab3gap1, Rab8b,
Rab9b, Rabgap1, Rad18, Rag1, Rala, Ralgapa2, Ranbp9, Rapgef3, Rapgef6, Rasa4, Rasgrp3, Rassf2, Rassf5, Rb1, Rbbp4, Rbm12b1, Rbm15b, Rbm18, Rbm33, Rbm4, Rbms1, Rbmx, Rc3h1, Rcbtb1, Rcc1,
Rcor1, Rcor3, Rdh10, Reep2, Reep5, Relt, Rftn2, Rfwd3, Rfx2, Rfx7, Rgmb, Rgs12, Rgs2, Rgs6, Rhobtb1, Rhpn2, Rims3, Rims4, Ripk1, Rlim, Rmi1, Rnase1, Rnf11, Rnf111, Rnf115,
Rnf122, Rnf135, Rnf157, Rnf6, Rnf8, Rnls, Ro60, Robo2, Rpf1, Rpl7l1, Rps6ka3, Rps6ka6, Rragb, Rragd, Rs1, Rsl24d1, Rsu1, Rtkn2, Rtl6, Rybp, S100pbp, Sacs, Samd12, Samd8, Samhd1,
Sanbr, Sap30l, Sarm1, Sass6, Satb2, Sc5d, Scaf11, Scai, Scara5, Scarb2, Sccpdh, SCD5, Sdr42e1, Sec14l2, Sec14l5, Sec23a, Sec61a1, Selenoi, Sema4d, Sema7a, Senp6, Sephs2, Septin8, Septin9, Serf2,
Serp1, Serpinb13, Serpinh1, Sesn3, Setd5, Setd7, Setx, Sf3a1, Sftpa1, Sfxn2, Sh2d2a, Sh3tc2, Shb, She, Shisa7, Shox2, Shroom3, Sik2, Sik3, Sike1, Simc1, Sirpa, Sirt1, Six4, Ski,
Skida1, Skp2, Slbp, Slc12a7, Slc13a3, Slc16a14, Slc16a9, Slc17a2, Slc17a6, Slc18a2, Slc1a1, Slc1a2, Slc22a23, Slc22a3, Slc25a26, Slc25a36, Slc25a43, Slc26a2, Slc26a4, Slc2a13, Slc2a9, Slc30a6, Slc30a8, Slc33a2, Slc35d3,
Slc35e4, Slc35f2, Slc37a3, Slc38a1, Slc38a2, Slc38a4, Slc38a5, Slc46a1, Slc48a1, Slc4a4, Slc4a7, Slc52a3, Slc5a3, Slc5a8, Slc6a4, Slc7a11, Slc7a1, Slc7a6, Slc7a8, Slc8a1, Slfnl1, Slitrk1, Smc5, Smc6, Smchd1,
Smoc2, Sms, Smurf1, Snai1, Snap23, Snap29, Snapc1, Sned1, Snrk, Snrnp48, Snrpc, Snupn, Snx20, Snx22, Snx24, Sobp, Socs4, Socs5, Socs6, Sorcs1, Sowahb, Sox12, Sox18, Sox5, Sp1,
Sp4, Sp7, Sp8, Spata6l, Spats2l, Sprr2g, Spry3, Spry4, Srd5a3, Srfbp1, Srp14, Srprb, Srsf5, Srsf9, Sspn, Ssx2ip, St3gal1, St6gal2, St8sia2, St8sia4, Stac2, Stam, Stard7, Steap3, Stk35,
Stk38, Stk38l, Stpg1, Strada, Stradb, Strip2, Strn3, Stx17, Stx1a, Stx7, Stxbp3, Stxbp4, Stxbp5l, Sub1, Supt7l, Sv2b, Syf2, Syk, Syngr3, Synj1, Synj2bp, Synpo2, Synpo2l, Syt11, Syt13,
Syt4, Syt6, Syt7, Syt9, Sytl2, Sytl3, Tab3, Tacc1, Tafa2, Tanc2, Tbc1d24, Tbc1d2b, Tbc1d4, Tbl1x, Tbrg1, Tbx18, Tceal6, Tceal7, Tceal8, Tceanc, Tcf15, Tcf21, Tcp10, TCP10L2, Tead1,
Tead2, Tesmin, Tet2, Tgoln2, Thap2, Thbd, Thsd7a, Thtpa, Thumpd1, Tiam1, Tiam2, Timm10b, Timm17a, Timp2, Timp3, Tiparp, Tlcd4, Tm2d2, Tm9sf3, Tmc2, Tmed10, Tmed7, Tmem121b, Tmem132b, Tmem135,
Tmem163, Tmem164, Tmem167, Tmem169, Tmem179, Tmem181a, Tmem215, Tmem229b, Tmem237, Tmem248, Tmem260, Tmem47, Tmprss11d, Tmprss6, TMSB15B, Tmtc1, Tnfrsf17, Tnfrsf19, Tnfsf10, Tnfsf13, Tnfsfm13, Tnik, Tnni1, Tnpo1, Tnrc6b,
Tollip, Tor1aip2, TP63, Tpd52l2, TPD52L3, Tph2, Tpk1, Tpm3, Tppp, Trak1, Trib2, Trim25, Trim32, Trim33, Trim35, Trim36, Trim39, Trim41, Trim44, Trim66, Trim7, Trim72, Triqk, Trp53inp1, Trp53inp2,
Trp73, Tsc1, Tsen54, Tshz1, Tspan3, Tspan33, Tspyl5, Ttc14, Ttc19, Ttc33, Ttc38, Ttll12, Ttpa, Ttpal, Ttyh2, Tub, Tubgcp3, Tvp23a, TVP23C, Twsg1, Tyro3, Ubash3b, Ube2a, Ube2d1, Ube2d3,
Ube2g1, Ube2k, Ube2n, Ubl3, Ubl4a, Ubn1, Ubn2, Ubxn2b, Uck2, Ucp3, Uggt1, Ugt1a1, Ugt1a10, UGT1A3, UGT1A4, Ugt1a5, Ugt1a6a, Ugt1a7c, Ugt1a8, Ugt1a9, Uhmk1, Ulk2, Unc13b, Unc5cl, Unc5d,
Upp2, Uprt, Uqcrb, Usb1, Usf3, Usp30, Usp31, Usp37, Usp38, Usp46, Usp9x, Uty, Vamp4, Vash1, Vasp, Vax1, Vdr, Vma21, Vopp1, Vps13a, Vps13c, Vps29, Vps36, Vps37a, Vps37c,
Vps54, Vsig10, Vsir, Vstm4, Vtcn1, Wasf3, Wdcp, Wdr37, Wdr41, Wdr47, Wdr72, Wdr77, Wdr89, Whrn, Wipf1, Wnt5a, Wt1, Xiap, Xpnpep3, Xpr1, Xrra1, Yipf6, Yod1, ZBED8, Zbtb14,
Zbtb21, Zbtb38, Zbtb40, Zbtb44, Zbtb5, Zc2hc1a, Zc3h12c, Zc3h6, Zdhhc21, Zdhhc3, Zeb1, Zer1, Zfhx4, Zfp1, Zfp3, Zfp318, Zfp385b, Zfp445, Zfp46, Zfp507, Zfp512, Zfp516, Zfp541, Zfp579, Zfp592,
Zfp609, Zfp652, Zfp654, Zfp661, Zfp664, Zfp672, Zfp704, Zfp740, Zfp770, Zhx1, Zic1, Zic4, Zic5, Zkscan8, Zmat3, Zmpste24, Zmym4, Zmym5, Zmynd8, ZNF197, ZNF275, ZNF286A, ZNF286B, ZNF398, ZNF80,
ZNF831, ZNF862, Zpld1, Zscan26, Zswim3, Zxdb

Gene set: mmu-miR-3098-5p
